Gene set: hsa-miR-635
Species: Homo sapiens
Database: Harmonizome dataset TargetScan Predicted Nonconserved microRNA Targets
Description: microRNA 635. microRNAs (miRNAs) are short (20-24 nt) non-coding RNAs that are involved in post-transcriptional regulation of gene expression in multicellular organisms by affecting both the stability and translation of mRNAs. miRNAs are transcribed by RNA polymerase II as part of capped and polyadenylated primary transcripts (pri-miRNAs) that can be either protein-coding or non-coding. The primary transcript is cleaved by the Drosha ribonuclease III enzyme to produce an approximately 70-nt stem-loop precursor miRNA (pre-miRNA), which is further cleaved by the cytoplasmic Dicer ribonuclease to generate the mature miRNA and antisense miRNA star (miRNA*) products. The mature miRNA is incorporated into a RNA-induced silencing complex (RISC), which recognizes target mRNAs through imperfect base pairing with the miRNA and most commonly results in translational inhibition or destabilization of the target mRNA. The RefSeq represents the predicted microRNA stem-loop. [provided by RefSeq, Sep 2009] (NCBI Entrez Gene Database, 693220)
Link: http://www.targetscan.org/cgi-bin/targetscan/vert_70/targetscan.cgi?mirg=hsa-miR-635
Set type: microRNA
Association: target gene-microRNA associations predicted using nonconserved miRNA seed sequences
Measurement: association by computational motif search

Genes (441):
ZNF783, XPO4, APEX1, MPPE1, PDE6B, BCCIP, BNC1, ZBTB14, NDUFAF7, ADD2, CD1B, CUTC, VHLL, TBCK, MCTP2, SETBP1, KIFC1, CAMKK2, SGTB, GGA1, PLD1, IFNAR1, LENEP, FAM153CP, TJP2,
NDRG3, SELENOH, CCP110, TMEM268, BLMH, ZNF250, SLCO2B1, TMEM203, PRM2, GJD4, COG7, BICD1, P2RX5, P2RY6, ETV3, GPR183, HACD3, HAS1, HECTD2, NAGA, DRAM2, FOXG1, NXF3, KIF18A, HASPIN,
CD69, ANKRD1, PGM3, GABRP, CEP57, SPRR4, PRDM9, CYP4F8, NFKBIB, P4HTM, RPS6KA3, SORBS1, SDS, ALAD, DCUN1D5, IRF1, DSN1, SLC47A1, ATP7A, L1TD1, SLC6A17, ATF7IP2, KAT14, USF1, SGO2,
KLHL32, PIGZ, JMJD6, OGFOD3, CTPS2, SUN2, DLG2, SLC26A6, CISD3, LCE2A, PBXIP1, ANGPTL7, ABCF1, SMDT1, KIR2DS3, FNDC4, COX15, MYNN, TMEM236, KIR2DS4, MMP2, KIR2DS1, KIR2DS2, KIR2DS5, CNTNAP5,
QKI, TMEM43, CERT1, MAN2B2, ARFIP2, TMEM216, ATXN7, PARVA, KY, SYCE1, CPSF2, EXOC8, TRIM44, FCAMR, CYC1, FKRP, CHURC1, MBP, WNT8A, RNASEL, MTCL2, APOL1, SLC5A10, SHISA9, PTPN20,
LTA, IL15, RTL4, YRDC, MYBPH, KIR3DS1, C6orf136, ANGPT2, KIF13B, IL17A, FAM228A, TLL2, ZNF418, FGFBP2, RAD18, L3MBTL3, MIDN, LDLRAD3, MARVELD1, IGFBP4, NOC3L, ZNF185, MTFP1, EEF1A1, PCNP,
NKAIN2, TCAIM, STX12, ZBTB39, OXCT1, FKBP2, KCTD10, GNAL, MRAP2, CAPN14, TM2D3, KCNA3, TRIM7, CMTM6, ARL11, SREK1IP1, TSPAN3, PCDHGC5, PCDHGA5, KIF3C, HSD17B4, PCDH20, SLC25A27, NLRC5, PCDHGA9,
INO80D, UPF2, PYGB, PCDHGA4, PCDHGA7, PCDHGA6, PCDHGC4, TENM3, PCDHGC3, PCDHGA8, PCDHGA2, PCDHGA3, PCDHGA1, GATD1, PCDHGA12, MS4A7, PCDHGA11, TMEM92, RAB1B, XYLB, NID1, PCDHGA10, GGPS1, PCDHGB5, PCDHGB2,
PCDHGB4, PCDHGB6, PCDHGB1, OLR1, PCDHGB7, ZMAT1, SOWAHA, PCDHGB3, GRAP, TLCD2, CNGA2, XAF1, BASP1, PNRC2, ELAVL3, KCNJ10, TOP2A, DIAPH3, HMGCLL1, MAP2K3, NYAP1, CNIH3, HSPA5, BTBD2, ELL2,
JAK1, PEX5L, PUS10, PRY, ECH1, CTSZ, PCDHB10, CCDC68, ZBTB45, PYCR3, TOR1AIP2, ZNF398, CAMKK1, NCS1, PRY2, RPS23, RMND5B, SLC29A3, SLC30A7, TBX1, IRAK1, LONRF1, FBXO25, P2RY2, PRELID3B,
ZNF350, MAK16, HDHD2, COMMD3, FKBP4, RRAGB, COL8A2, FANCF, EPG5, NUPR2, SEMA7A, SLC30A10, CACUL1, LMTK3, POLDIP3, MAP3K9, TCF19, SGMS2, OSBPL10, PABPC4L, FGF12, PRDM4, IL2RA, TAF4B, ANKRD6,
GARIN1B, FLG2, AFTPH, OLFML1, ITGB3, TRIM55, RSAD2, WASHC4, TSPAN9, SACM1L, CDH1, CD302, NIPAL4, BTF3, CDH23, PAPPA2, CLDN9, ARHGEF25, ESYT1, LY75-CD302, CNTN4, SMCR8, VMA21, RTL6, GPR84,
SDR16C5, RAD51B, STAT5A, TLCD3A, PYROXD1, PKP4, FLYWCH1, TLCD5, KIAA0825, HSPD1, POLR3E, CCNG2, PIK3CD, CXCR6, BNIP5, ME3, TF, TMEM144, F5, EPB41L4A, LONP2, ABCD2, VEZF1, ADGRF2P, ZNF764,
RTN1, CYP4F11, MED9, HOXB5, ADRA2A, FKBP14, LYPD6, TSSK1B, PPT1, FKBP1B, HBEGF, PLA2G2F, SPEN, RNF169, TASOR, ZNF551, AOPEP, PDZD4, SYNGR1, CAND2, ETV6, UBE3C, C7orf33, EPHB4, DDX18,
ENO1, FCHO2, HERPUD1, AGAP7P, AGAP11, COA8, SBSPON, MED14, ANGPTL6, ADRA1A, PXT1, SLC5A9, UHMK1, FOXRED2, AKR7A3, PRXL2B, SLC34A1, SLC25A32, TRIM22, TCF7L1, AGAP6, SHISAL1, LINC03124, ABR, AGAP4,
BDH2, LDB2, CDRT15P3, CPM, SRD5A3, GNGT2, HNRNPA0, AGAP5, FMOD, BTBD9, PHF3, ARPIN-AP3S2, CRNKL1, JAK3, ACTR5, ALDH1A2, ZXDC, AP3S2, HMGXB3, KSR1, SYTL2, GJB4, PRIMA1, ODF2L, HHLA1,
TMEM207, ZNF622, SYK, ITIH5, CAMK2N1, ARHGAP36, URB1, SLC7A11, CYTH1, C8orf34, TNFAIP3, WARS2, RPL27A, PCARE, TMOD2, FXYD3, PYM1, TNFAIP2, MRTFB, SLC25A40, EDC3, CCND3, ATP2C1, FBXL19, SCML4,
LHFPL5, ERO1B, GINS1, COQ5, DUSP26, VPS4A, LRP5L, TMPRSS13, DHFR, RGS3, TMEM242, PAFAH1B1, NCOA5, SACK1A, IPO8, GINS4
